Organism: Homo sapiens
Source: Harmonizome dataset GO Biological Process Annotations 2015
Set type: biological process

Genes (38):
ABCA12, ADA, ATP7A, ATXN1, ATXN1L, BMP4, BMPR2, CIC, EDN2, ERRFI1, FGFR2, FOXF1, FOXP2, HOPX, HOXA5, HS6ST1, IGF1, KDR, LIF, MAN1A2, MAN2A1, MAPK8IP3, MYOCD, PDGFA, PDPN,
PHF14, PKDCC, PSEN2, PTHLH, RC3H2, SFTPD, SOX2, STK40, STRA6, TCF21, TGFB3, TMTC3, TNS3

Gene list: lung alveolus development
The process whose specific outcome is the progression of the alveolus over time, from its formation to the mature structure. The alveolus is a sac for holding air in the lungs; formed by the terminal dilation of air passageways. (Gene Ontology, GO_0048286)
Link: http://amigo.geneontology.org/amigo/term/GO:0048286
